# FOXA1 ECC1 HG19

Organism: Homo sapiens
Source: ChEA3, ENCODE ChIP-seq library
Content: genes bound by the factor in one ENCODE ChIP-seq experiment

Putative targets (396):
AAGAB ADGRV1 AFAP1 AFP AKAP8L AKIRIN1 AKT1S1 ALDH16A1 ALDH3A1 ALDH4A1 ALDH6A1 ANKMY2 ANKRD1 ANKRD13A AP2A1 AP4M1 APAF1 APOD ARHGAP1 ARPC4 ARPC4-TTLL3 ARRB2 ARRDC2 ASAH1 ASB1
ATG16L2 ATP6V0C ATP8A1 ATPSCKMT BACH2 BAZ2A BCCIP BCL6 BCL9 BLTP3B BTD BTG1 BZW2 CALD1 CALM3 CAMLG CBLL1 CBY1 CCDC159 CCDC85C CCK CCNE1 CCT5 CD164 CDC45
CDCA7L CDIPT CDK12 CDON CELSR3 CENPE CENPN CFAP221 CFAP74 CHIC2 CHMP3 CITED2 CNKSR3 CNOT6 COQ8B CPSF2 CSNK2A1 CTSF CWC27 CXCL8 DAGLB DAP3 DAPK3 DBP DGAT2
DHRS3 DHTKD1 DISP3 DLGAP1-AS1 DLST DNMT1 DOHH DPP9 DUSP11 DUSP6 DUT EAPP EED EEF1D EFCAB11 EFNA5 EIF2B5 EIF3B ELK3 ELOF1 ENOX2 EPB41L4A-AS1 EPS8L2 ESAM ESRP2
ETV2 ETV5 EWSR1 EXPH5 EZH1 FAM110A FAM53C FAT2 FBXL18 FBXO33 FCHO2 FCHSD2 FHIP2A FLCN FMN1 FOS FOXO3 FOXP1 FOXP2 FRAT1 FRAT2 FUS GATA6 GIPR GLUL
GNB2 GNRH2 GTF3C2 GUSBP2 HACL1 HAUS8 HBP1 HDAC1 HDAC2 HERPUD1 HES1 HEXIM1 HIBADH HMGB2 HYAL2 HYKK ICAM5 IFT20 IKBIP IL17F ING2 INTS1 IQCH ITGB5 ITPKC
JADE2 KCNG3 KCNJ16 KIAA0408 KIF9 KLF9 KLHL18 KRT13 KRT18 KRT19 KRT8 KRTAP2-2 LARP1 LCORL LIN52 LIN54 LINC00111 LINC00222 LINC00240 LINC00273 LRP10 LRRC31 LRRC41 LSR MACROD1
MAML3 MANBA MAP2K3 MARCKS MAZ MB MBLAC1 MBP MBTD1 MCM4 MCM7 MDFIC MDM2 MGRN1 MIA2 MIAT MIR1292 MIR1471 MIR3193 MIR3648-1 MIR4648 MIR4651 MIR4756 MIR548AN MIR663A
MIR663B MRPL41 MRPL46 MRPS11 MRPS24 MSH2 MT1B MTERF3 MTMR14 MTNR1A MYB MYL12A MYO9B MYOM1 NAALADL2 NBR1 NDST2 NDUFB1 NEDD1 NEDD4L NEK7 NINJ1 NKAP NKAPP1 NOCT
NOP56 NR6A1 NXPH2 OGA OMA1 OSR2 PAFAH1B3 PAIP2B PARK7 PCMTD1 PCNP PCNT PDE1B PDZD7 PELI2 PHLDA2 PHRF1 PI4KA PIH1D1 PIK3R3 PIP4K2B PKIA PKNOX1 PLCB4 PLS3
PMAIP1 PMVK PNN PNPLA7 POLG POLR1G POLR2L POR PPDPF PPP1R13L PPP1R15A PRDM10 PRDM10-DT PRDX2 PRKCI PRKDC PRMT1 PRPH2 PRR15L PRR19 PRRT1 PSIP1 PSKH1 PSMD7 PSME4
PTDSS1 PTMS PTOV1 RAB28 RAPGEF3 RAPGEF5 RAPGEFL1 RASGEF1B RAVER1 RBFOX2 RHBDD3 RIBC2 RMI2 RNASEK RNF213 RNF26 RNU4ATAC RPL19 RPL22 RPL7L1 SCEL SELENBP1 SELENOP SELENOW SFXN3
SIGMAR1 SIRT4 SLC11A2 SLC16A11 SLC20A2 SLC35E2A SLC35E2B SLC35H1 SLC38A3 SMAD6 SMC1B SMC3 SMPD3 SNAP29 SNORA13 SNORA70F SNORD110 SNORD49A SNORD49B SOX12 SPACA5 SREK1IP1 ST6GALNAC1 STAG2 STK3
STK35 SYN1 SYNJ2 SYVN1 TADA3 TAF15 TANK TARDBP TBC1D17 TBL1X TBX18 TCP11L2 TDP1 TFAP4 TGFB2 TGFBR2 THSD7A TIGD5 TMCO4 TMEM154 TMEM205 TMPRSS13 TNFAIP1 TP53 TPBG
TPRG1L TRIB1 TRIM34 TRMT61A TSPAN4 UBA1 UBALD1 UBALD2 UFD1 UFSP2 UHRF2 UIMC1 ULK1 ULK4 UQCRC2 UQCRH UROS USP15 UTP18 VCL VIPR1 WASF2 WDR48 WDR74 WEE1
WRAP53 XPO7 YIPF4 YTHDC1 YY1AP1 ZBTB1 ZBTB10 ZBTB2 ZBTB25 ZBTB42 ZFAND3 ZFP36L2 ZFP62 ZFX ZMIZ1 ZNF182 ZNF282 ZNF300 ZNF335 ZNF408 ZSWIM4
